Disease: epidermal nevus
Species: Danio rerio
Database: Alliance of Genome Resources disease annotations
Description: A skin disease characterized by localized epidermal thickening with hyperpigmentation that develops at or shortly after birth.
Identifier: DOID:0111162
Synonyms: epidermal naevus; nonepidermolytic keratinocytic nevus
Parent terms: is a skin disease; is a Nevus
Evidence codes: IEA electronic annotation

Associated genes (5):
- nras (NRAS proto-oncogene, GTPase): implicated via orthology, IEA based on NRAS (Hsa)
- fgfr3 (fibroblast growth factor receptor 3): implicated via orthology, IEA based on FGFR3 (Hsa)
- hrasb (HRas proto-oncogene, GTPase b): implicated via orthology, IEA based on HRAS (Hsa)
- pik3ca (phosphatidylinositol-4,5-bisphosphate 3-kinase, catalytic subunit alpha): implicated via orthology, IEA based on PIK3CA (Hsa)
- hrasa (HRas proto-oncogene, GTPase a): implicated via orthology, IEA based on HRAS (Hsa)
